# glycolipid translocation

Organism: Sus scrofa
Source: Gene Ontology annotations
Aspect: biological process
Evidence codes: IBA biological aspect of ancestor; IEA electronic annotation

The translocation, or flipping, of glycolipid molecules from one monolayer of a membrane bilayer to the opposite monolayer.

Genes annotated directly (1):
- RFT1 (RFT1 homolog): involved in, IBA; IEA

Identifier: GO:0034203
Parent terms: is a lipid translocation; is a glycolipid transport
